# GLMP (glycosylated lysosomal membrane protein)

Organism: Homo sapiens
Source: ChEA3 tissue library, lymphatic
Content: genes co-expressed with the factor in samples of this tissue

Co-expressed genes (300):
HSD3B7, TOLLIP, MGST1, YIF1A, MLF2, GGH, SDSL, SLC27A2, CD99L2, PRDX4, PCSK1, SIGMAR1, EXOSC4, SEZ6L2, TMEM205, SERPINA10, VTN, SLC1A1, SLC22A11, SLC67A1-AS, SHROOM1, SPTSSA, APOB, DEPDC7, SEC61A1,
ABCC6P2, C4BPA, CTSA, TST, CPLX2, ACY1, LBP, PLA2G12B, VKORC1, TMT1B, PLPPR2, ALDH4A1, SDC1, EFNA2, HPD, ALDH8A1, CA12, CREB3L3, TMEM176A, RBP1, GPT, PC, ECHS1, SLC16A14, APCS,
CPN1, ASL, CYP4F2, C2orf72, PALM3, MYDGF, C8B, TGM3, SLC28A1, FH, PLA2G2A, FGB, ASPG, GOT1, SALL1, GJB1, CDIPT, CCDC177, DYDC2, FNDC4, APMAP, STARD10, INHBE, RTL8C, CLRN3,
ATP6AP1, CYP4F11, TOMM40L, BCKDK, GC, HPX, PAH, MBL2, TMEM9, GPR137, HNF1A, PCBD1, C4A, RHOD, RP11-959F10.6, ITIH3, RETSAT, ITIH2, RTKN, MSRB1, UGT2B4, LTBR, FURIN, SERPINA3, SERPINA6,
FAM20C, PCK2, GCNT1P4, INHBC, ITIH4, GPX2, SLC6A12, CPN2, APOA2, PCK1, TRIM55, APOC1, MPST, DECR2, AKR1C1, MAT1A, HJV, SLC2A10, GRINA, CFB, TGFBR3L, SLC43A1, AGXT, SLC22A12, LRRC20,
HGD, SLC33A2, GREM2, SCARB1, ABCC6, LRRC73, CCDC9B, CPS1, CYP2E1, VWA1, METRN, C5, C9, KRTAP5-6, CHRD, FAM234A, NDUFS2, CCND2P1, FGG, NUCB1, MST1, FGA, ACMSD, SDS, ADH6,
C4BPB, OSGIN1, OTX1, CDHR5, RIDA, C1orf53, AKR1C3, HOGA1, CYP4F3, PAEP, TMEM53, SLC20A2, SLCO1B1, BHMT2, FAHD1, SPR, TTPA, SERPINA1, GOLT1A, CAMSAP3, DMGDH, ARG1, CRAT, PGLYRP2, C8A,
NR1H4, TMEM278, DNER, TMEM161A, ISOC2, RIPPLY1, ABCC6P1, LRG1, ASS1, LDHD, RP11-740C1.2, CGREF1, SLC2A9, ABCG8, MAGIX, HP, NR2F6, DEFB1, CISD3, PRAP1, CFHR4, SLC5A6, CFHR2, SFXN5, POR,
HAO1, GPR37, HMGCL, OR10J6P, SLC13A5, FOXA2, ACNATP, PXMP2, ABCG5, APOC4-APOC2, NOL3, LIPC, SLC35B1, TAT, ABCC2, GDA, APOC2, RAP2CP1, MFSD2A, UBXN10, SLC13A3, CTB-96E2.2, HABP2, CTD-2139B15.1, PROC,
CTH, UGT3A1, F5, SLC39A7, PHPT1, QPRT, SERPINF2, AMBP, LTAP1, ANGPTL4, TMEM63B, EPS8L2, ERICH5, DNAJC22, CBS, SEPHS2, TGM2, TESC, SDCBP2, CDC42EP1, LYPD1, HSD17B6, MYH4, PLOD3, ORM1,
SQSTM1, APOC4, FBXO17, F12, HACL2, RILP, SLC27A4, LMAN2, CLDN14, RP11-350E12.4, REEP6, MVK, NGEF, C4B, RP4-608O15.3, ZNF511-PRAP1, ATP2B2, QDPR, RAB5IF, HPN, SLC7A9, ADI1, SLC67A1, KHK, ABCB6,
FGFR4, MUC13, F7, ACAT1, CYP4F12, CFHR1, C8G, ARF4, DUSP23, HPR, BSG, PPIF, SP5, APOE, SLC35C1, GLS2, CHI3L1, IGFBP4, MMP15, NAGS, DCDC2, TF, GK, SLC26A1, SLC1A2
